# MP_SHORT_HINDLIMB

Organism: Mus musculus
Source: MSigDB 2026.2.Mm, Mammalian Phenotype Ontology

reduced average length of the hindlimbs

Members (12):
Cyp26b1 Hoxd12 Pbx4 Pcsk5 Phex Pitx1 Ripk4 Rspo2 Satb2 Tbx3 Tnni2 Zbtb16

Exact source: MP:0014322
